Organism: Sus scrofa
Source: miEAA, miRBase Seed family mature

microRNAs (1):
- ssc-miR-126-3p

microRNA set: CGUACCG
